GO term: sphingolipid metabolic process
Species: Gallus gallus
Database: Gene Ontology annotations
Description: The chemical reactions and pathways involving sphingolipids, any of a class of lipids containing the long-chain amine diol sphingosine or a closely related base (a sphingoid).
Identifier: GO:0006665
Synonyms: sphingolipid metabolism
Parent terms: is a lipid metabolic process
Child terms with annotated genes: ceramide metabolic process (70); sphingomyelin metabolic process (15); glycosphingolipid metabolic process (32); sphingolipid biosynthetic process (52); sphingolipid catabolic process (26); sphingoid metabolic process (12)
Aspect: biological process
Evidence codes: IBA biological aspect of ancestor; IEA electronic annotation

Genes annotated directly (1):
- LOC424491: involved in, IBA

Genes annotated directly: involved in, IEA (7):
- GAL3ST1 (galactose-3-O-sulfotransferase 1)
- LOC107049673 (glucosylceramidase-like)
- LOC107050229 (glucosylceramidase-like)
- LOC423719 (proactivator polypeptide-like)
- PSAP (prosaposin)
- SMPD2 (sphingomyelin phosphodiesterase 2)
- SPTLC1 (serine palmitoyltransferase long chain base subunit 1)

Further genes annotated to more specific terms (83):
A0A8V0ZPL7, ACER1, ACER2, ACER3, AGK, ASAH1, B3GALT1, B3GALT2, B3GNT5, B4GALT3, B4GALT4, B4GALT5, B4GALT6, CEL, CERK, CERS1, CERS2, CERS3, CERS4, CERS4L, CERS5, CERS6, CERT1, CLN6, CLN8,
DEGS1, DEGS2, ELOVL2, ELOVL5, ENPP2, ENPP7, FA2H, FUT7, GALC, GBA2, GLA, GLB1, GM2A, HACD1, HACD2, HACD3, HACD4, HEXA, HEXB, KDSR, LOC121108934, LOC121113366, NAAA, NEU2, NEU3,
NEU4, ORMDL1, ORMDL2, ORMDL3, OSBP, PLA2G15, PLPP2, PNPLA1, PNPLA1L, SAMD8, SGMS1, SGMS2, SGPL1, SGPP2, SMPD1, SMPD3, SMPD4, SMPDL3B, SPHK1, SPTLC3, SPTSSA, SPTSSBL, ST3GAL2, ST3GAL3, ST6GALNAC4,
ST6GALNAC5, ST6GALNAC6, ST8SIA6, TLCD3B, TM9SF2, UGCG, UGT8L, VPS54
